GO term: L-methionine (S)-S-oxide reductase activity
Species: Aspergillus nidulans FGSC A4
Database: Gene Ontology annotations
Description: Catalysis of the reaction: [thioredoxin]-disulfide + L-methionine + H2O = L-methionine (S)-S-oxide + [thioredoxin]-dithiol.
Identifier: GO:0033744
Synonyms: methionine-S-oxide reductase activity
Parent terms: is a oxidoreductase activity, acting on a sulfur group of donors, disulfide as acceptor
Aspect: molecular function
Evidence codes: IBA biological aspect of ancestor

Genes annotated directly (1):
- ANIA_10562 (peptide-methionine-S-sulfoxide reductase): enables, IBA
